# trans-1,2-dihydrobenzene-1,2-diol dehydrogenase activity

Organism: Gallus gallus
Source: Gene Ontology annotations
Aspect: molecular function
Evidence codes: IEA electronic annotation

Catalysis of the reaction: NADP+ + trans-1,2-dihydrobenzene-1,2-diol = NADPH + catechol.

Genes annotated directly (1):
- DHDH (dihydrodiol dehydrogenase): enables, IEA

Identifier: GO:0047115
Parent terms: is a oxidoreductase activity, acting on the CH-CH group of donors, NAD or NADP as acceptor
